Organism: Homo sapiens
Source: Harmonizome dataset CCLE Cell Line Gene Expression Profiles
Set type: cell line
Association: gene-cell line associations by differential expression of gene across cell lines
Measurement: gene expression by microarray

High expression (943):
OTX2-AS1, ASMT, CBLN1, ZDHHC22, LHX3, EGFEM1P, ATP2B3, PCARE, AP3B2, DAND5, CAMKV, FIMP1, EYS, REEP1, BTBD8, LOC100506548, KCNV2, ARHGAP32, BRD7P3, RHOT1, PHF20L1, ARSF, PCDHB9, CHN2, NEUROD2,
GNB3, CADPS, CCDC60, CACNA1B, RFPL1S, LOC440981, GRM6, CACNA1G, EPHA8, NEFL, DOK6, RASGEF1B, RCOR2, LCORL, CRX, OTX2, SCAPER, SETD7, HR, FDCSP, AIPL1, DOP1A, SCAMP1, SAMD11, FZD3,
HHATL, PDCD2, POLR1HASP, SEC63, DST, BICD1, TRIM58, RPL22, SMARCD3, PCBP4, MCTS1, ISL2, EIF2A, KIRREL2, ACLY, TULP1, PCDHAC2, AMER2, BTF3, CNTNAP5, EPB41L4A-AS1, CRYBG3, CCDC13, SMAD9, HPCA,
ANKRD53, AANAT, PPA1, AGAP1, SNHG6, NISCH, SNX32, TLCD3B, RIPPLY2, ANKDD1A, KATNIP, PALMD, HTR1A, LOC441204, FAM184A, CABS1, SLC1A7, SLC17A7, SCRT1, PCAT4, ZFP42, LMOD2, LOC100652824, ABCG4, SRRM4,
KCNIP4, PCDH8, L1TD1, CHODL, CC2D2A, RFC1, LIAS, MCM3AP-AS1, SYCP2L, NOA1, SARM1, RPS14, PHYHIPL, XRCC4, ZNF573, LINC02210, SYNDIG1, TIMM9, TMCC2, NOS1AP, SLC25A27, PCDHB16, XKR6, MACO1, SEBOX,
AWAT1, KLHL29, KIF1B, FREM2, RUNDC3A, NACA4P, TBR1, PNISR, ZNF462, LOC284578, C18ORF21, PPM1D, SEZ6, POMK, LOC284600, PRRT2, RBFOX3, CELF6, PDE6H, GRIK1, TDRD6, WFIKKN2, RBP3, NEUROG1, NRL,
GABRA5, PRICKLE2, SOCS7, USH2A, MCF2L2, CASKIN1, KIF21B, EEF1A1, FAM8A1, SIRT4, SOX12, C1QA, ADAM1A, KHDRBS3, FBXO10, TBC1D24, ZNF271P, PABPC3, TXNL1, MTMR9, FGF22, NEFM, CCNG1, SNHG32, TWNK,
RD3, CABP2, SARAF, SORCS2, LINC02961, MDGA2, CCDC88C, ZNF204P, SNAP91, ATP1A3, IMPG2, LDB3, MAK, XG, CCDC30, IGF1, POU4F2, LMO3, ZNF197, ZNF397, LMO1, IPO7, KCNT2, GPRIN3, MDN1,
NTPCR, LOC645188, CDIP1, NAPB, PKD1, KIAA1614, POLG2, CUX2, EEF2K, SLC25A22, LOC100506351, RSL1D1, ATF5, RNF2, LUC7L3, MGC16275, ZSCAN26, TDRP, PTCH2, CEP95, XPO5, MXI1, AKAP9, SLITRK1, QSOX2,
FAM219B, REV3L, ZNF540, DCP1B, RPL23, JMY, ZNF596, SYF2, GRK4, CRTC1, PDIA2, AGPAT5, KCNB2, CCNC, STAU2, ANO2, YEATS2, ZHX1, RAB3GAP2, ENAH, KIF3C, DIRC1, ACKR1, ZNF277, COX11,
NAV2-AS4, WDFY3-AS2, SLC30A9, SEC24B, RPL28, RAB33B, C6orf120, RIOX2, TRPV5, MADD, SUPT6H, LOC283038, PTPN13, LHFPL4, PODXL2, ZNF471, TBKBP1, KLB, CSPG5, PCDH17, ODAD4, ADGRF5, EPRS1, ZIM2, RAB3A,
NIM1K, PKIB, MARCHF10, RPL31, ANKRD13B, SHPRH, LINC02078, BRSK2, LOC100507557, MRPL45, AQP7, CMSS1, PLPPR4, MBTD1, ZNF835, CCDC110, LOC643072, CPLX3, TMEM91, ATP5F1A, ZNF677, RIMS2, DNAJC18, RPL15, NLK,
SLC6A15, DPYD, KCNH6, CDHR1, FBXO11, ECPAS, MAB21L2, NHLH1, CCDC102B, THAP2, ASPHD2, ESD, HCG18, AKAP13, SSX2IP, PFKM, NDNF, GARIN2, MMD2, ZNF883, FKTN, SUPT3H, UQCRB, MPP3, MBLAC2,
FSD1L, DNAJC3-DT, ZNF30, HDAC5, RPS6KL1, TIGD1, MYT1, C6orf163, EIF3M, NPR3, NARS1, FOXO3, HECTD4, CCDC112, ACAP3, MSI1, DNMBP, CCDC62, C1orf226, SKIC3, SGTB, LOC100130264, UBR3, TOMM20, SPATA7,
NFIB, ZNF34, DPH5, PPP1R21, RNF20, DYM, MYT1L, UBE2W, SCN3B, UNC5B, BARHL1, ZNF555, POLR3D, ZFP28, ZNF529, PNPLA3, CAMLG, GPHN, C9orf85, AGL, WASF3, TPT1-AS1, MIR99AHG, WASF1, GARNL3,
RHBDL3, GNAO1, ATP6V0A1, TSPYL4, SNX9, GOSR1, CTNND2, GSE1, TMEM198B, BAZ2B, KBTBD6, ANKRD46, CLRN1, RAD54L2, PRSS12, ADGRG4, SNHG12, PRR3, RSPH4A, FAM218A, NT5C3B, PBX3, NOB1, SLC16A9, GK5,
MEX3A, NEUROD1, TMEM74, RNF146, LOC100507403, ME2, MTCL3, HS3ST5, FBXL4, ARK2C, C2orf68, LETMD1, IFT20, PRKN, ZFPM2, ATP6V1H, RHOXF1, POLR3A, SLC13A4, ABCA3, ASIC1, TRAV27, PRKAB2, CABP7, POMGNT2,
RWDD1, LRRC49, MIR4453HG, CDK5R2, LOC100128374, GABRB3, TMEM120B, NALF1, C7, MBD5, CCNI, ODR4, EEF2, NAA25, THOC1, MACROD1, UNC79, EIF3A, CRHR1, ELOVL2, PEX5L, MAPK6, MADCAM1, TIGD4, CDH15,
SNHG8, ENC1, STX3, EFNB3, LOC286437, OLFM1, GOLGA8A, ZNF354C, MAST1, ZNF830, SVOP, ZNF426, LOXL4, CACNG2, PCDHB3, DAP3, ZNF574, ELP3, SARS1, MLX, ZNF221, TAF1D, BSN, GNB5, APOC1P1,
IDI2, GTF2IRD1, TMEM132D, RAX2, TIPRL, DIPK2A, IARS1, PEG3-AS1, PLEKHM3, UNC13A, DISC1, PRAG1, GFOD1, CADM3, CFAP68, TMEM121B, ZNF793, PCDHGA10, HS3ST4, EIF3D, GNAZ, RNF187, ERCC6L2-AS1, SNHG1, TBC1D15,
NSRP1, TEX22, TSHZ1, TRAK2, RSL24D1, C10orf95, SERINC1, INSM2, CNTN4, BLMH, NACA2, CEACAM19, SPTBN2, KHDC4, TSHZ3, USP49, BBS10, HINFP, ZNF879, SYP, SESN2, CRBN, PAQR3, C14orf132, RMND1,
DSCAML1, NMBR, GSG1, SMAD4, NUMBL, VIRMA, GATC, TBC1D9, BTF3L4, ZNF627, TMEM59L, ABRAXAS1, FOXF2, SACM1L, RUNDC3B, MATCAP1, ZNF239, NACA, SEPTIN4, ZNF324B, COX8C, EIF3J, AMH, ELMOD1, KCNJ11,
FLACC1, AARS2, TMEM63C, ADAMTS13, ZNF83, DUSP8, ADAM11, HBQ1, GPR62, TTYH2, CLC, ABCC8, BLTP3A, ZBED8, LINC00307, LOC100505711, CRY2, MYC, SNHG29, NEFH, CABP5, PRKY, CYP27B1, ZNF251, ZNF721,
CATSPERG, MCC, CELF4, FBRSL1, GPR101, ATP2B2, CLVS1, ZFAS1, LOC90834, IGSF11, ST6GALNAC5, LRCH1, ARHGDIG, PEX12, GASK1A, ATAT1, SPATA31G1, TTLL10, BLTP1, MINDY3, HMBOX1, PSMG2, PARP6, ZNF33B, HEYL,
ZXDB, TTC3, PRKCG, NRBP2, IFTAP, ZFR2, MAP6, NTN5, LYRM4, ZNF781, ZNF420, KLHL17, CRY1, NKIRAS2, ADPRM, PAXBP1-AS1, TPRN, GAS8-AS1, S1PR5, PIK3C3, DDX46, KCNIP2, BBS7, SRMS, KCNA4,
VEZF1, ACSL6, NLGN4Y, NHLH2, MRPS25, PLPPR1, KCNS2, ZNF606, SEC22A, ZNF763, PUS3, CROCCP2, HEXD, RPS20, ZNF514, C12orf76, A4GNT, SENP6, PRELID3A, SNHG5, UFL1, SCTR, TMEM175, ADGRL1, SIX3,
SERGEF, LOC100505718, ZNF79, TRMT9B, ZNF536, EIF3H, ZNF598, SLC25A12, UTP25, ESRRG, SLC8A2, SPMIP9, NKX3-2, DOCK11, MARCHF1, DMAC1, POLI, SMARCE1, STH, ASH1L, EIF3L, LOC100507520, NOXRED1, ZFTA, DIS3,
FBXO32, TRAV12-3, FRMD1, KCNN1, PRDM10-DT, TEFM, TCTA, VAT1L, SIGLEC16, H3-3B, TERF2IP, PRM1, HMGN4, ANKRD12, SUPV3L1, TAF15, TNKS, IRF2BP2, ZNF334, EIF1, ZNF547, RGS9BP, CCSER1, EZH1, SDK2,
TTC28, ZNF248, TLX2, DYNLT2, RANBP2, ZCCHC13, TBC1D32, CDHR3, ZNF660, RUFY3, PKIA, PCBP3, RPF2, CHGA, RIMS3, CECR3, PAK1IP1, RASGEF1C, KANSL1, GRIK5, RADX, PRRT1, UNC119, PSMG4, EIF2B3,
LANCL1, EPS15L1, LINC02145, THRA, ELP2, EIF1B, TRAPPC8, TTR, PIBF1, LOC151174, SESN1, WDR17, LEFTY2, FBXL20, ARHGEF2, RPL13, RXFP2, INSYN2A, RHCE, UTP6, PMPCB, SEZ6L, USP30, GTF2H5, C11orf96,
ZNF485, ISOC1, PTPN4, NREP, KRTAP10-11, ZNF814, PEG3, FRS3, NAT9, KIF21A, CROCC, NPW, RBP7, PCDHB10, MAPRE3, ZNF687, PLEKHG7, CERS4, OLA1, NPFFR1, FAM124A, CRAMP1, TTC17, ZNF571, ZNF135,
HCN3, ZFP2, DCTN2, LEP, NPRL2, DAB1, CDK20, CCT3, AASDHPPT, DNAJC25, PLXNA3, TUBE1, MRPL10, P2RY4, CES5A, PLPPR5, NSG2, DYRK1B, GDNF, GGT7, RALGAPA1, IGDCC3, N4BP2L2, NYAP1, MMS19,
SLC32A1, PMCHL1, ECSIT, HAO1, TRIM23, SYN2, ZNF37A, ZNF891, MTNAP1, ASCC3, CEP68, UQCC6, ZEB1-AS1, ZNF205, SCAND3, DDX31, ZNF605, GNRH2, MMD, FLJ32955, ZNF554, CACNB2, SETD6, KCNK12, LOC729173,
DIRAS2, LOC100294362, C7orf33, CPD, CAHM, BRSK1, LINC00486, LOC100129361, RB1CC1, C15orf61, FLJ32790, FBXO16, DEFA4, DMD, STXBP1, MASP2, FAM216B, GATAD2B, PCSK2, LY6G6F, ADGRB3, MPP2, NHSL1, HNRNPA1, CFAP36,
KIAA1328, ZNF610, ZSWIM3, TTTY15, DOCK9, PTPRU, ZNF302, NAP1L3, TRAF3IP2-AS1, SLC4A1, SMIM20, BBC3, FAM161B, PQBP1, GABRR2, CCDC43, LOC100129476, LOC441666, NATD1, GZF1, TIGD2, C21orf91, NOL7, NOX4, TRMT11,
CTIF, GPSM1, KPLCE, MTX3, KIZ, UTP4, PHF3, THOC5, DIPK1A, KIRREL3-AS3, SLC1A2, ST6GALNAC3, ASNS, TMEM68, ZNF250, CFHR5, ZUP1, EFHC1, LOC149373, ZNF579, FAAP100, RPL37A, FAM171B, DDX49, HS6ST2,
PPP1CC, WIZ, CLDN19, TAF1L, IREB2, CHAD, NDUFS4, CLTC-IT1, GABRA1, RPL30, LOC100505938, ATP1A1-AS1, CEP85L, PCNX2, CCT6A, CEP290, DNAJA2, IL17B, CDK8, ZNF133, AKT2, LINC01599, UBE2QL1, DBT, DRAM2,
ZNF785, LHX2, SND1, FAM234B, TADA1, KEL, IL17RE, CROCCP3, ZNF7, SPRYD7, EDEM3, ATAD1, SAG, RIOK3, GPATCH8, LRRC18, C12orf60, CFAP47

Low expression (541):
PFN1, CDK2, NUDT22, DIAPH1, DLG1, TUBA1C, CEP55, CMC2, ZBTB1, NUP62, CENPN, P4HA1, KIF23, ZDHHC20, RAB8A, MLEC, RASSF3, DERL2, MCCC2, COMMD4, CDC25B, CASP7, SIPA1L1, SMC2, PALS1,
ERBIN, CASP6, SMYD4, SELENOT, TK1, BUB1, TRIM25, ZC3HAV1, GNAI2, MAP3K11, ANLN, PNPO, HPS3, RPA1, PPP1CA, MCUB, CDCA3, PARP9, PDIA4, ASF1B, PLPP5, TBC1D22B, SNAP23, ITGAE, TACC3,
INPPL1, PTTG1, ATP1A1, HJURP, ATL3, AURKA, IDH1-AS1, MAGT1, SEC24D, NCAPG2, TANGO2, TPX2, HASPIN, APEX2, ICMT, RRM2, MOB1A, CDCA8, RPA3, FAM111A, SCO1, FOXM1, CDKN3, ABRACL, SGO2,
PLEKHA8P1, KIF20A, SMIM7, MYD88, RRAGB, DELE1, BIRC5, PTTG3P, ARPC1B, CENPK, TCF19, ZWINT, CCNB1, CBFB, EFNA4, HMMR, AURKB, OAZ3, PDXK, PDCL2, CDC20, CALM1, ACTR2, BORA, BFSP1,
RNF181, CENPA, SACK1D, GPSM2, DYNC2I2, CYB561A3, NEBL, TMSB10, PRKD2, KIF4A, ARPC2, BUB1B, IFT25, CDCA5, BRCA2, FAAP24, BCL2L12, DSN1, SIVA1, SHMT1, MKI67, CCNB2, FLII, ZNF410, ATP6V0E1,
NAGK, ZBTB42, PEDS1, ZFP36L1, TOR1A, DTX3L, CDCA2, CLIC1, NXT2, SMC4, SHCBP1, MELK, TXNDC17, GNAT3, PGP, SLC2A2, ARF6, TIMP1, MOV10, ASTE1, BORCS8, STAG1, CASP3, DLGAP5, PIGA,
MYL6, GINS1, AMPD2, TICRR, TIMELESS, PRC1, CYREN, TAPBPL, CDC25C, SRGAP2, NDUFA13, CDC6, CKS2, IQGAP1, SLC25A1, COQ2, RNF34, CENPH, RFWD3, DEPDC1B, GINS3, MICB, PIF1, CDC45, OIP5,
MAN2A1, GLA, TSPAN31, IRF3, SRSF9, ALKBH5, PPP1R3D, B2M, NDE1, SLC25A11, ETV6, RALY, CKAP2L, NEDD1, DDIAS, CD58, TMX1, SFT2D2, SPC25, MRPL17, SYPL1, HAGLR, CIT, TRIP13, MCM8,
NMI, ESPL1, MYH9, TXNDC12, MPDU1, ABHD12B, DTYMK, PCGF5, HMG20B, ARPC5, VTI1B, DANCR, KANK2, ESCO2, CIB1, RBBP7, PSMD1, ST7, MCM5, HYLS1, CENPI, RFC2, TMEM248, POLR2L, NAA50,
MAP4K2, KHNYN, FANCI, WDHD1, RIPK1, LAMTOR1, SLC71A2, WDR1, PBXIP1, UBXN2A, OSTF1, PABIR2, HAT1, CKLF, WEE1, POFUT4, UQCRC1, LMAN2, PRORP, OST4, PSMB6, TMOD3, GTSE1, ENOSF1, NFKB1,
TMEM138, GCH1, KIF2C, NCAPH, TOR1AIP1, ESYT1, NOP10, MAGEB1, CDK1, MTA2, EMC6, LSM4, CDK2AP2, NCAPD2, TMBIM6, NECAP2, LIG1, POC1A, ANO6, ZDHHC12, CD164, NFKBIZ, FAABTP, MRPS12, CCNYL1,
ATF1, OTULIN, UQCRQ, RDM1, CLPTM1, NDUFB8, TMEM109, ARAF, TUBA1B, DNAJB11, COX8A, PLEKHA2, SMCO4, TMEM106C, LGALS1, TRMT2B, RNF26, ECT2, CHEK1, CCNA2, TNS3, E2F7, ELF1, CTNS, ATPAF2,
RNASEH2A, PSMC3, IRAK3, PPP2R1B, SLC67A1, EFCAB14, MSRB1, DIAPH3, DPP3, ARPC5L, PEX13, TMEM117, LMNB2, HINT2, ING2, S100A6, NUSAP1, NDEL1, KIF11, MYBL2, ZFP36L2, TRIM56, LGALS8-AS1, POLQ, BRMS1,
TROAP, PRPS2, AKR1C4, CEP135, BHLHE40, PDK2, RWDD3, RAB27A, STK17B, PCBD2, IRF2BPL, SPCS3, UBE2G1, MRPL51, GEN1, H2AX, SHC1, NOD1, TRIM5, RHNO1, POP4, HAUS8, MAP2K1, TACC1, INPP1,
LRR1, SKA3, POLA2, RFXANK, NDUFS8, TMEM185B, KIF14, TP53I3, CEMP1, SH3BGRL3, PIGL, SKA1, HCCS, ZNF367, AKT1, NEAT1, AVEN, PSRC1, FANCD2, PIP4P2, ARHGAP19, E2F1, GINS4, CXorf38, TXN,
E2F8, PANX1, PSME1, MCM4, ARMCX5, OSBPL3, EFCAB11, MIS18BP1, SFXN5, COQ10B, ADGRE5, GAPDH, CMTM6, KIF20B, ING1, CHAF1B, NINJ1, DEPDC1, PLAC1, HTATIP2, ZIM3, CDK2AP1, SAE1, EMG1, TOP3A,
UFD1, TMBIM4, ARHGAP11A, MCM3, CDR2, CENPL, SRA1, PCLAF, STK38L, MBD4, TRAPPC2L, KIF18A, EHD4, PPP1R12A, NDUFA1, NCEH1, VGLL4, TMEM87B, HIVEP2, SERPINH1, WDR87, CENPW, CCNE2, RMI1, PPP4C,
LASP1, ARPC4, MICA, ELF4, RMI2, RAB22A, SQSTM1, PTBP1, SENP2, LAMTOR4, UBE2I, ZNRD2, ACTR3, NDUFA2, EXO1, MBNL1, FANCG, SWSAP1, LCOR, AP1S3, ATP5MF, TMED2, TNFAIP8, TBC1D10B, ORC6,
PGM1, LOC153684, NEIL3, SYT16, TUBB4B, MRPL11, GINS2, PPCDC, DECR1, UBE2C, NPC2, ZNF512, AVL9, NRAS, RAD54L, SLC8B1, RHOG, SLC10A3, NSDHL, KIF22, CUL4B, SYNJ2, PLK1, ERAP1, CTDNEP1,
RRBP1, RFC5, GSDMC, UBE2A, GAS2L3, HELLS, RACGAP1, ZDHHC7, PCNX3, DAP, PIK3R1, RAD51, TGOLN2, ASPM, GALNT2, SLC61A1, FEN1, ZHX2, RCAN1, DAD1, ADAM10, STAT1, PDE4DIP, MT1X, UNG,
ACADVL, SMURF1, CASP8, LOC145474, TECRL, HNRNPAB, GYG1, PPBP, MRGBP, TMEM50A, STIL, GUCD1, AIFM2, KNL1, TRADD, PLK4, HIGD1B, MPV17, MAD2L1, IRAK1, ADAMTSL2, ZDHHC5, SLC30A6, PTBP3, NUDT16,
RAD51AP1, RER1, BCL7B, ROMO1, LSAMP-AS1, P4HTM, CTDSP1, TMPO, LIMD1, LOC374443, AMDHD1, MEIS2, SPPL2A, HES1, ATRAID, ITPRID2

Gene set: D341MED
disease: medulloblastoma (Cell Line Ontology, CLO_0002677)
